GO0021860 pyramidal neuron development
Mus musculus, miEAA, miRWalk GO mature

microRNAs (3):
- mmu-miR-124-3p
- mmu-miR-15a-5p
- mmu-miR-758-3p
